Organism: Schizosaccharomyces pombe
Source: PomBase single-locus phenotype annotations

Genes whose perturbation gives this phenotype (6):
- bqt4 (integral nuclear inner membrane protein Bqt4): bqt4delta (deletion, quantitative PCR) PMID:31980821
- ccq1 (shelterin complex HEAT repeat subunit Ccq1): ccq1delta (deletion, quantitative PCR) PMID:29422503; ccq1delta (deletion, reporter gene assay) PMID:29422503
- pof8 (LARP7 family RNA-binding protein Pof8/Lar7): pof8-R343A (amino_acid_mutation, Not assayed or wild type, reporter gene assay) PMID:29422503; pof8delta (deletion, quantitative PCR) PMID:29422503; pof8delta (deletion, reporter gene assay) PMID:29422503
- poz1 (protein Poz1): poz1delta (deletion, quantitative PCR) PMID:23133674
- rap1 (telomere-binding protein Rap1): rap1-I655R (amino_acid_mutation, Not assayed or wild type, quantitative PCR) PMID:23133674; rap1-deltaPz (partial_amino_acid_deletion, Not assayed or wild type, quantitative PCR) PMID:23133674; rap1delta (deletion, quantitative PCR) PMID:23133674; 1 more
- taz1 (telomere length regulator): taz1delta (deletion, quantitative PCR) PMID:23133674

Phenotype: increased transcription at telomere during vegetative growth
A cellular process phenotype observed in the vegetative growth phase of the life cycle in which transcription occurs to a greater extent than normal in telomeric regions. All genes, or a specific subset of genes, may be affected.
Identifier: FYPO:0002908
Synonyms: increased telomeric transcription during vegetative growth; increased transcription from telomere during vegetative growth
Parent terms: is a increased transcription during vegetative growth; is a abnormal transcription at telomere
